GO term: DNA ligase activity
Species: Mus musculus
Database: Gene Ontology annotations
Description: Catalysis of the formation of a phosphodiester bond between the 3'-hydroxyl group at the end of one DNA chain and the 5'-phosphate group at the end of another. This reaction requires an energy source such as ATP or NAD+.
Identifier: GO:0003909
Parent terms: is a ligase activity, forming phosphoric ester bonds; is a catalytic activity, acting on DNA
Child terms with annotated genes: DNA ligase (ATP) activity (3)
Aspect: molecular function
Evidence codes: IEA electronic annotation; ISO sequence orthology

Genes annotated directly (3):
- Lig1 (ligase I, DNA, ATP-dependent): enables, IEA; ISO
- Lig3 (ligase III, DNA, ATP-dependent): enables, IEA; ISO
- Lig4 (ligase IV, DNA, ATP-dependent): enables, IEA; ISO
